Organism: Saccharomyces cerevisiae S288C
Source: Saccharomyces Genome Database phenotype annotations

Genes whose perturbation gives this phenotype (2):
- TPN1 (Tpn1p): null, large-scale survey PMID:10407277
- IRC8 (Irc8p): null, large-scale survey PMID:10407277

Phenotype: resistance to chemicals: decreased (4-aminopyridine)
Parent terms: is a resistance to chemicals: decreased
